Organism: Homo sapiens
Source: miEAA, GO Annotations indirect mature

microRNAs (133):
- hsa-miR-7160-5p
- hsa-miR-3191-5p
- hsa-miR-136-5p
- hsa-miR-26b-5p
- hsa-miR-520g-3p
- hsa-miR-141-5p
- hsa-miR-148a-5p
- hsa-miR-5010-3p
- hsa-miR-96-3p
- hsa-miR-579-3p
- hsa-miR-130b-5p
- hsa-miR-548c-3p
- hsa-miR-5006-3p
- hsa-miR-4301
- hsa-miR-4796-3p
- hsa-miR-576-5p
- hsa-miR-3921
- hsa-miR-548ah-5p
- hsa-miR-139-3p
- hsa-miR-4524a-3p
- hsa-miR-27a-3p
- hsa-miR-6732-5p
- hsa-miR-5694
- hsa-miR-4434
- hsa-miR-3148
- hsa-miR-502-5p
- hsa-miR-595
- hsa-miR-411-3p
- hsa-miR-4531
- hsa-miR-186-5p
- hsa-miR-6875-3p
- hsa-miR-568
- hsa-miR-211-5p
- hsa-miR-4495
- hsa-miR-664b-3p
- hsa-miR-142-5p
- hsa-miR-4804-3p
- hsa-miR-195-3p
- hsa-miR-3133
- hsa-miR-2113
- hsa-miR-383-3p
- hsa-miR-22-5p
- hsa-miR-27b-3p
- hsa-miR-20a-5p
- hsa-miR-4755-5p
- hsa-miR-623
- hsa-miR-17-5p
- hsa-miR-4802-3p
- hsa-miR-502-3p
- hsa-miR-6079
- hsa-miR-1250-3p
- hsa-miR-188-3p
- hsa-miR-5584-3p
- hsa-miR-380-3p
- hsa-miR-519d-3p
- hsa-miR-4511
- hsa-miR-4496
- hsa-miR-6809-3p
- hsa-miR-3609
- hsa-miR-491-3p
- hsa-miR-513b-3p
- hsa-miR-4645-5p
- hsa-miR-3156-3p
- hsa-miR-3978
- hsa-miR-526b-5p
- hsa-miR-4653-5p
- hsa-miR-6846-3p
- hsa-miR-335-5p
- hsa-miR-369-5p
- hsa-miR-616-3p
- hsa-miR-122-5p
- hsa-miR-106a-5p
- hsa-miR-6761-5p
- hsa-miR-379-3p
- hsa-miR-146a-3p
- hsa-miR-340-5p
- hsa-miR-3973
- hsa-miR-6859-3p
- hsa-miR-423-5p
- hsa-miR-6734-5p
- hsa-miR-627-3p
- hsa-miR-4768-5p
- hsa-miR-589-5p
- hsa-miR-204-5p
- hsa-miR-6792-5p
- hsa-miR-1914-3p
- hsa-miR-4263
- hsa-miR-6770-5p
- hsa-miR-1253
- hsa-miR-216a-3p
- hsa-miR-526b-3p
- hsa-miR-106b-5p
- hsa-miR-128-3p
- hsa-miR-7844-5p
- hsa-miR-501-3p
- hsa-miR-4673
- hsa-miR-5194
- hsa-miR-6738-5p
- hsa-miR-124-5p
- hsa-miR-4251
- hsa-miR-16-2-3p
- hsa-miR-5696
- hsa-miR-6124
- hsa-miR-3928-3p
- hsa-miR-20b-5p
- hsa-miR-4689
- hsa-miR-7704
- hsa-miR-153-5p
- hsa-miR-888-5p
- hsa-miR-3184-5p
- hsa-miR-5703
- hsa-miR-6833-3p
- hsa-miR-497-3p
- hsa-miR-3915
- hsa-miR-6832-3p
- hsa-miR-3681-3p
- hsa-miR-1224-5p
- hsa-miR-1304-5p
- hsa-miR-4516
- hsa-miR-6798-3p
- hsa-miR-5590-3p
- hsa-miR-335-3p
- hsa-miR-301b-5p
- hsa-miR-1260b
- hsa-miR-6858-5p
- hsa-miR-4670-3p
- hsa-miR-5692a
- hsa-miR-301a-5p
- hsa-miR-520h
- hsa-miR-155-5p
- hsa-miR-1260a
- hsa-miR-4329
- hsa-miR-93-5p

microRNA set: peptide antigen assembly with MHC class II protein complex (GO:0002503)
